Lymphoma_Shin07_38genes
Homo sapiens, GeneSigDB

Table 4 Cluster 3 selected up-regulated genes

Tissue: Lymphoma
Study organism: Human
Platform: affy_U133A
Source paper: PMID 17638852, Table41

Genes (34):
CCL2, CEACAM1, DUSP1, DUSP3, FGFBP1, FGFR2, FOSL1, ID1, IL13RA2, IL1RN, ITGA6, ITGB4, IVL, JAG1, JUNB, KRT16, KRT17, KRT6A, LTB4R, MCL1, MMP12, RAB6A, S100A2, SELE, SERPINB1,
SERPINB13, SERPINB3, SERPINB4, SOCS3, TGFA, TNFAIP6, TNFRSF21, WNT5A, YES1
